xanthophore differentiation
Danio rerio, ZFIN single-gene phenotypes, by affected structure or process

The process in which a relatively unspecialized cell acquires the specialized features of a xanthophore cell. Xanthophores are pigment cells derived from the neural crest. They contain pteridine and/or carotenoid pigments in structures called pterinosomes or xanthosomes. This makes them yellow to orange in appearance.

Identifier: GO:0050936
Synonyms: xanthophore cell differentiation
Parent terms: is a pigment cell differentiation
Aspect: biological process

Genes whose perturbation gives this phenotype (7):
- bnc2 (basonuclin zinc finger protein 2): (delayed) bnc2<utr16e1/utr16e1> ZDB-PUB-130709-8
- csf1ra (colony stimulating factor 1 receptor, a): (disrupted) csf1ra<tg17/tg17> ZDB-PUB-970210-33; (disrupted) csf1ra<tm236b/+> ZDB-PUB-970210-33; (disrupted) csf1ra<tm236b/tm236b> ZDB-PUB-970210-33; 23 more
- ltk (leukocyte receptor tyrosine kinase): (delayed) ltk<j9s1/j9s1> ZDB-PUB-130709-8
- pax3a (paired box 3a): (disrupted) WT + MO3-pax3a ZDB-PUB-080422-3; (disrupted) WT + MO4-pax3a ZDB-PUB-080422-3
- tshr (thyroid stimulating hormone receptor): (delayed) tshr<wpr23e1/wpr23e1> ZDB-PUB-140830-7; (premature) tshr<b1071/b1071> ZDB-PUB-140830-7
- zic2a (zic family member 2 (odd-paired homolog, Drosophila), a): (decreased process quality) WT + MO3-zic2a ZDB-PUB-130610-54
- zic2b (zic family member 2 (odd-paired homolog, Drosophila) b): (decreased process quality) WT + MO2-zic2b ZDB-PUB-130610-54
